# keratoacanthoma

Organism: Homo sapiens
Source: Harmonizome dataset DISEASES Text-mining Gene-Disease Association Evidence Scores
Set type: disease
Association: gene-disease associations from automated text-mining of biomedical literature
Measurement: association by text-mining

Genes (88):
- IVL (involucrin)
- DMKN (dermokine)
- TTC34 (tetratricopeptide repeat domain 34)
- IKBKG (inhibitor of nuclear factor kappa B kinase regulatory subunit gamma)
- MSH2 (mutS homolog 2)
- NUCKS1 (nuclear casein kinase and cyclin dependent kinase substrate 1)
- KRT10 (keratin 10)
- PCNA (proliferating cell nuclear antigen)
- RBP1 (retinol binding protein 1)
- SPRR3 (small proline rich protein 3)
- SPRR1B (small proline rich protein 1B)
- MLH1 (mutL homolog 1)
- TP53 (tumor protein p53)
- LORICRIN (loricrin cornified envelope precursor protein)
- ST3GAL1 (ST3 beta-galactoside alpha-2,3-sialyltransferase 1)
- S100A6 (S100 calcium binding protein A6)
- S100A7 (S100 calcium binding protein A7)
- KYNU (kynureninase)
- SLC25A16 (solute carrier family 25 member 16)
- CLEC2A (C-type lectin domain family 2 member A)
- CTTN (cortactin)
- CST6 (cystatin E/M)
- ANXA11 (annexin A11)
- MMP19 (matrix metallopeptidase 19)
- RBP2 (retinol binding protein 2)
- DSG3 (desmoglein 3)
- DSG1 (desmoglein 1)
- ARAF (A-Raf proto-oncogene, serine/threonine kinase)
- CDKN2A (cyclin dependent kinase inhibitor 2A)
- ANXA6 (annexin A6)
- HRAS (HRas proto-oncogene, GTPase)
- DSG2 (desmoglein 2)
- GZMB (granzyme B)
- SDC1 (syndecan 1)
- FLG (filaggrin)
- ST6GAL1 (ST6 beta-galactoside alpha-2,6-sialyltransferase 1)
- KRT16 (keratin 16)
- SLC7A5 (solute carrier family 7 member 5)
- MSH6 (mutS homolog 6)
- KRT4 (keratin 4)
- S100A2 (S100 calcium binding protein A2)
- NME4 (NME/NM23 nucleoside diphosphate kinase 4)
- NME3 (NME/NM23 nucleoside diphosphate kinase 3)
- CD3D (CD3 delta subunit of T-cell receptor complex)
- CRABP2 (cellular retinoic acid binding protein 2)
- EZR (ezrin)
- REEP5 (receptor accessory protein 5)
- BAK1 (BCL2 antagonist/killer 1)
- DCD (dermcidin)
- KRT15 (keratin 15)
- BAD (BCL2 associated agonist of cell death)
- TDO2 (tryptophan 2,3-dioxygenase)
- EGFR (epidermal growth factor receptor)
- CST4 (cystatin S)
- CIB1 (calcium and integrin binding 1)
- SLC1A5 (solute carrier family 1 member 5)
- ALK (ALK receptor tyrosine kinase)
- MMP9 (matrix metallopeptidase 9)
- CALB2 (calbindin 2)
- MKI67 (marker of proliferation Ki-67)
- FEN1 (flap structure-specific endonuclease 1)
- KRT1 (keratin 1)
- TCHH (trichohyalin)
- MMP13 (matrix metallopeptidase 13)
- FOXO4 (forkhead box O4)
- TPM3 (tropomyosin 3)
- ZHX2 (zinc fingers and homeoboxes 2)
- SMAD2 (SMAD family member 2)
- SORD (sorbitol dehydrogenase)
- OSM (oncostatin M)
- CD4 (CD4 molecule)
- CYLD (CYLD lysine 63 deubiquitinase)
- RDX (radixin)
- CD68 (CD68 molecule)
- RPS6 (ribosomal protein S6)
- MSN (moesin)
- GAPDH (glyceraldehyde-3-phosphate dehydrogenase)
- PI3 (peptidase inhibitor 3)
- PML (PML nuclear body scaffold)
- GP5 (glycoprotein V platelet)
- NME2 (NME/NM23 nucleoside diphosphate kinase 2)
- MMP10 (matrix metallopeptidase 10)
- B3GAT1 (beta-1,3-glucuronyltransferase 1)
- IFNA2 (interferon alpha 2)
- AREG (amphiregulin)
- S100A4 (S100 calcium binding protein A4)
- XPC (XPC complex subunit, DNA damage recognition and repair factor)
- SMO (smoothened, frizzled class receptor)
